# Endometrial cancer

Organism: Rattus norvegicus
Source: miEAA, KEGG mature

microRNAs (27):
rno-let-7a-5p, rno-miR-1-3p, rno-miR-132-3p, rno-miR-133a-3p, rno-miR-144-3p, rno-miR-16-5p, rno-miR-181a-5p, rno-miR-18a-5p, rno-miR-19b-3p, rno-miR-200a-3p, rno-miR-21-3p, rno-miR-21-5p, rno-miR-212-3p, rno-miR-216a-5p, rno-miR-26a-5p, rno-miR-26b-5p, rno-miR-290, rno-miR-29a-3p, rno-miR-30a-5p, rno-miR-30b-5p, rno-miR-30c-1-3p, rno-miR-30c-5p, rno-miR-322-5p, rno-miR-34a-5p, rno-miR-351-5p,
rno-miR-384-5p, rno-miR-499-5p
